Organism: Mus musculus
Source: miEAA, GO Annotations indirect mature

microRNAs (19):
- mmu-miR-466b-3p
- mmu-miR-1b-5p
- mmu-miR-466a-3p
- mmu-miR-466l-3p
- mmu-miR-466n-3p
- mmu-miR-713
- mmu-miR-467g
- mmu-miR-466p-3p
- mmu-miR-466d-3p
- mmu-miR-1195
- mmu-miR-1198-5p
- mmu-miR-5113
- mmu-miR-466c-3p
- mmu-miR-350-3p
- mmu-miR-297b-3p
- mmu-miR-323-5p
- mmu-miR-466e-3p
- mmu-miR-3089-5p
- mmu-miR-190a-5p

microRNA set: U12 snRNA binding (GO:0030626)
